GO term: pancreatic polypeptide receptor activity
Species: Rattus norvegicus
Database: Gene Ontology annotations
Description: Combining with pancreatic polypeptide PP to initiate a change in cell activity.
Identifier: GO:0001602
Parent terms: is a neuropeptide Y receptor activity
Aspect: molecular function
Evidence codes: IBA biological aspect of ancestor; IDA direct assay; IEA electronic annotation; ISO sequence orthology

Genes annotated directly (3):
- Npy1r (neuropeptide Y receptor Y1): enables, ISO
- Npy4r (neuropeptide Y receptor Y4): enables, IDA PMID:8643536; IBA; ISO
- Npy5r (neuropeptide Y receptor Y5): enables, IDA PMID:8824284; IBA; IEA; ISO
